Compound: PD001612
Species: Homo sapiens
Database: Probes & Drugs

Targets (12):
- AKR1B1 (aldo-keto reductase family 1 member B): biochemical pActivity 4.77
- ALDH1A1 (aldehyde dehydrogenase 1 family member A1): biochemical pActivity 4.6
- CA1 (carbonic anhydrase 1): biochemical pActivity 5.08
- CA12 (carbonic anhydrase 12): biochemical pActivity 5.19
- CA9 (carbonic anhydrase 9): biochemical pActivity 6.72
- CASP1 (caspase 1): biochemical pActivity 4.5
- CASP7 (caspase 7): biochemical pActivity 4.6
- CYP3A4 (cytochrome P450 family 3 subfamily A member 4): biochemical pActivity 5.2
- HPGD (15-hydroxyprostaglandin dehydrogenase): biochemical pActivity 5.0
- HSD17B10 (hydroxysteroid 17-beta dehydrogenase 10): biochemical pActivity 4.9
- LEF: biochemical pActivity 4.5
- TSHR (thyroid stimulating hormone receptor): biochemical pActivity 4.8
